MP_INCREASED_PANCREATIC_BETA_CELL_MASS
Mus musculus, MSigDB 2026.2.Mm, Mammalian Phenotype Ontology

greater total physical bulk or volume of a pancreatic beta cell compared to the normal state

Exact source: MP:0009113

Members (21):
- Agpat2 (1-acylglycerol-3-phosphate O-acyltransferase 2)
- Aldh1b1 (aldehyde dehydrogenase 1 family, member B1)
- Atf4 (activating transcription factor 4)
- Cadm1 (cell adhesion molecule 1)
- Ddit4l (DNA-damage-inducible transcript 4-like)
- Gcgr (glucagon receptor)
- Hprt1 (hypoxanthine phosphoribosyltransferase 1)
- Ins1 (insulin I)
- Ins2 (insulin II)
- Insr (insulin receptor)
- Lep (leptin)
- Lepr (leptin receptor)
- Lipe (lipase E, hormone sensitive type)
- Mir184 (microRNA 184)
- Paupar (Pax6 upstream antisense RNA)
- Pax2 (paired box 2)
- Ppp2r2a (protein phosphatase 2, regulatory subunit B, alpha)
- Ripply3 (ripply transcriptional repressor 3)
- Scg5 (secretogranin V)
- Slc8a1 (solute carrier family 8 (sodium/calcium exchanger), member 1)
- Spop (speckle-type BTB/POZ protein)
